# thiamine phosphate phosphatase activity

Organism: Candida dubliniensis CD36
Source: Gene Ontology annotations
Aspect: molecular function
Evidence codes: IEA electronic annotation

Catalysis of the reaction: thiamine phosphate + H2O = thiamine + phosphate.

Genes annotated directly (2):
- PHO113 (acid phosphatase): enables, IEA
- PHO114 (Pho114p): enables, IEA

Identifier: GO:0042131
Synonyms: thiamin monophosphate phosphatase; thiamin phosphate phosphatase activity; ThMPase
Parent terms: is a phosphatase activity
